SMPD1 (Homo sapiens): relations recorded in curated interaction databases

SMPD1 interacts with ALDH3A2 (BioGRID) [PMID 26186194]; ALG11 (BioGRID) [PMID 26186194, 33961781]; ANXA4 (IntAct/BioGRID) [PMID 21900206]; ANXA7 (IntAct/BioGRID) [PMID 21900206]; APEX1 (BioGRID) [PMID 28986522]; ASAH1 (HPRD) [PMID 12815059]; ATRN (BioGRID) [PMID 33961781]; BEX3 (HPRD) [PMID 11238738]; CANX (IntAct/BioGRID) [PMID 28514442, 33961781]; CASP7 (IntAct) [PMID 21157428]; CASP8 (IntAct) [PMID 21157428]; CLGN (BioGRID) [PMID 33961781]; CNTNAP3B (IntAct/BioGRID) [PMID 26186194, 28514442]; DUSP23 (IntAct/BioGRID) [PMID 21900206]; ELAVL1 (BioGRID) [PMID 19322201]; ERLEC1 (BioGRID) [PMID 33961781]; FBXO27 (BioGRID) [PMID 33961781]; GDAP1 (BioGRID) [PMID 33961781]; HNF4A (BIND) [PMID 14988562]; IGF2R (BioGRID) [PMID 33961781]; INSL5 (IntAct/BioGRID) [PMID 28514442, 33961781]; LLCFC1 (BioGRID) [PMID 33961781]; MGRN1 (BioGRID) [PMID 33961781]; MOV10 (BioGRID) [PMID 22658674]; NR1H2 (IntAct/BioGRID) [PMID 21900206].
SMPD1 interacts with OS9 (BioGRID) [PMID 26186194, 33961781]; PDGFRA (BioGRID) [PMID 33961781]; SCGB2A2 (BioGRID) [PMID 33961781]; SEL1L (IntAct/BioGRID) [PMID 28514442, 33961781]; SLC27A2 (BioGRID) [PMID 26186194, 33961781]; TGOLN2 (BioGRID) [PMID 35696571]; TMEM126A (BioGRID) [PMID 33961781]; TNFRSF1A (IntAct) [PMID 21157428]; TRIM67 (BioGRID) [PMID 36215168]; VTI1A (BioGRID) [PMID 33961781].